Organism: Homo sapiens
Source: Alliance of Genome Resources disease annotations
Evidence codes: IAGP association of genotype and phenotype

Associated genes (1):
- RRAS2 (RAS related 2): implicated, IAGP

Disease: Noonan syndrome 12
A Noonan syndrome characterized by macrocephaly, facial anomalies including hypertelorism, downslanting palpebral fissures, and low-set ears, and other Noonan syndrome features that has material basis in heterozygous mutation in the RRAS2 gene on chromosome 11p15.2.
Identifier: DOID:0112170
Synonyms: NS12; RRAS2-RELATED CONDITION
Parent terms: is a autosomal dominant disease; is a Noonan syndrome
